Compounds and their targets, DGIdb
Organism: Homo sapiens

Clobazam - Lundbeck: GABRG3 (TTD); GABRA1 (TTD)
TRANS-3-ACPBPA: GABRR1 (inhibitor; GuideToPharmacology); GABRR2 (inhibitor; GuideToPharmacology); GABRR3 (inhibitor; GuideToPharmacology)
CIS-3-ACPBPA: GABRR1 (inhibitor; GuideToPharmacology); GABRR2 (inhibitor; GuideToPharmacology); GABRR3 (inhibitor; GuideToPharmacology)
(±)-CIS-2-CAMP: GABRR2 (agonist; GuideToPharmacology); GABRR1 (agonist; GuideToPharmacology); GABRR3 (agonist; GuideToPharmacology)
5-ME-IAA: GABRR2 (agonist; GuideToPharmacology); GABRR1 (agonist; GuideToPharmacology); GABRR3 (agonist; GuideToPharmacology)
AZA-THIP: GABRR3 (inhibitor; GuideToPharmacology); GABRR1 (inhibitor; GuideToPharmacology); GABRR2 (inhibitor; GuideToPharmacology)
TPMPA: GABRR3 (inhibitor; GuideToPharmacology); GABRR2 (inhibitor; GuideToPharmacology); GABRR1 (inhibitor; GuideToPharmacology)
Diamyd: GAD2 (TTD)
S-ALLYLGLYCINE: GAD2 (inhibitor; GuideToPharmacology); GAD1 (inhibitor; GuideToPharmacology)
BRIVUDINE PHOSPHORAMIDATE: GADD45A (NCI)
Elosulfase: GALNS (FDA)
ELOSULFASE ALFA: GALNS (PharmGKB, TTD)
GALNON: GALR1 (agonist; GuideToPharmacology)
GALANIN(1-11): GALR1 (agonist; GuideToPharmacology)
GALANIN(1-19) (HUMAN): GALR1 (agonist; GuideToPharmacology)
GALMIC: GALR1 (agonist; GuideToPharmacology)
[SAR1, D-ALA12]GALANIN(1-16): GALR1 (agonist; GuideToPharmacology)
M242: GALR1 (agonist; GuideToPharmacology); GALR2 (agonist; GuideToPharmacology)
[N-ME,DES-SAR]GAL-B2: GALR1 (agonist; GuideToPharmacology); GALR2 (agonist; GuideToPharmacology)
GALANIN(2-29) (RAT/MOUSE): GALR1 (agonist; GuideToPharmacology); GALR2 (agonist; GuideToPharmacology)
GAL-B2-C8: GALR1 (agonist; GuideToPharmacology); GALR2 (agonist; GuideToPharmacology)
GALANIN(2-30) (HUMAN): GALR1 (agonist; GuideToPharmacology); GALR2 (agonist; GuideToPharmacology)
[125I][TYR26]GALANIN (HUMAN): GALR1 (agonist; GuideToPharmacology); GALR2 (agonist; GuideToPharmacology)
GAL-(K)4: GALR1 (agonist; GuideToPharmacology); GALR2 (agonist; GuideToPharmacology)
GAL-B2-C10: GALR1 (agonist; GuideToPharmacology); GALR2 (agonist; GuideToPharmacology)
[125I][TYR26]GALANIN (PIG): GALR1 (agonist; GuideToPharmacology); GALR2 (agonist; GuideToPharmacology); GALR3 (agonist; GuideToPharmacology)
GALANIN(2-29) (PIG): GALR1 (agonist; GuideToPharmacology); GALR2 (agonist; GuideToPharmacology); GALR3 (agonist; GuideToPharmacology)
SCH 202596: GALR1 (inhibitor; GuideToPharmacology)
GALR3ANT: GALR1 (inhibitor; GuideToPharmacology)
2,3-DIHYDRO-1,4-DITHIIN-1,1,4,4-TETROXIDE: GALR1 (inhibitor; GuideToPharmacology)
DITHIIPIN-1,1,4,4-TETROXIDE ANALOGUE 7: GALR1 (inhibitor; GuideToPharmacology); GALR2 (inhibitor; GuideToPharmacology)
M35: GALR1 (inhibitor; GuideToPharmacology); GALR2 (inhibitor; GuideToPharmacology); GALR3 (inhibitor; GuideToPharmacology)
GALANIN(10-29) (PIG): GALR2 (agonist; GuideToPharmacology)
GAL-R2-DPEG24: GALR2 (agonist; GuideToPharmacology)
GALANIN(1-10): GALR2 (agonist; GuideToPharmacology)
GALANIN(10-29) (RAT/MOUSE): GALR2 (agonist; GuideToPharmacology)
QU-SPX: GALR2 (agonist; GuideToPharmacology)
GALANIN(3-30) (HUMAN): GALR2 (agonist; GuideToPharmacology)
GALANIN(1-12): GALR2 (agonist; GuideToPharmacology)
GALANIN(9-25) (RAT/MOUSE): GALR2 (agonist; GuideToPharmacology)
